Relations of Homo sapiens MGARP in curated interaction databases, through Pathway Commons

MGARP interacts with A2M (IntAct) [PMID 32814053]; ABCB7 (BioGRID) [PMID 33961781]; ABCD1 (BioGRID) [PMID 33961781]; ACSL1 (BioGRID) [PMID 33961781]; AHCTF1 (BioGRID) [PMID 33961781]; AIG1 (BioGRID) [PMID 33961781]; ALS2 (IntAct) [PMID 32814053]; APBB2 (IntAct) [PMID 32814053]; APP (IntAct) [PMID 32814053]; ARFGEF1 (BioGRID) [PMID 33961781]; ARFGEF2 (BioGRID) [PMID 33961781]; ARL2BP (BioGRID) [PMID 31536960]; ATL3 (BioGRID) [PMID 33961781]; ATP12A (BioGRID) [PMID 33961781]; ATP13A3 (BioGRID) [PMID 33961781]; ATP1A3 (BioGRID) [PMID 33961781]; ATP2C1 (BioGRID) [PMID 33961781]; ATP6V1H (BioGRID) [PMID 33961781]; ATP7A (BioGRID) [PMID 33961781]; ATR (BioGRID) [PMID 33961781]; ATXN1 (IntAct) [PMID 32814053]; BDH1 (BioGRID) [PMID 33961781]; BTAF1 (BioGRID) [PMID 33961781]; C17orf75 (BioGRID) [PMID 33961781]; C2CD2 (BioGRID) [PMID 33961781].
MGARP interacts with CARD19 (BioGRID) [PMID 33961781]; CCDC47 (BioGRID) [PMID 33961781]; CDC42EP1 (BioGRID) [PMID 33961781]; CDC45 (BioGRID) [PMID 33961781]; CDS2 (BioGRID) [PMID 33961781]; CDYL (BioGRID) [PMID 33961781]; CHCHD6 (BioGRID) [PMID 33961781]; CISD1 (BioGRID) [PMID 33961781]; CLN6 (BioGRID) [PMID 33961781]; COQ6 (BioGRID) [PMID 33961781]; COQ8B (BioGRID) [PMID 33961781]; CRTAP (BioGRID) [PMID 31536960]; CYFIP2 (BioGRID) [PMID 33961781]; CYP2S1 (BioGRID) [PMID 33961781]; DAPP1 (IntAct/BioGRID) [PMID 25814554]; DDX19B (BioGRID) [PMID 33961781]; DERL2 (BioGRID) [PMID 33961781]; DHRS7B (BioGRID) [PMID 33961781]; DMAC1 (BioGRID) [PMID 33961781]; DMAC2 (BioGRID) [PMID 33961781]; DNM2 (IntAct) [PMID 32814053]; DOP1B (BioGRID) [PMID 33961781]; DUSP6 (BioGRID) [PMID 27432908]; DYNC1I2 (BioGRID) [PMID 33961781]; DYNC1LI1 (BioGRID) [PMID 33961781].
MGARP interacts with DYNLT3 (BioGRID) [PMID 33961781]; ECPAS (BioGRID) [PMID 33961781]; EGFR (IntAct/BioGRID) [PMID 20029029, 31980649]; ESRP2 (BioGRID) [PMID 33961781]; ETV3 (BioGRID) [PMID 33961781]; FAM210A (BioGRID) [PMID 33961781]; FANCD2 (BioGRID) [PMID 33961781]; FANCI (BioGRID) [PMID 33961781]; FASTKD1 (BioGRID) [PMID 33961781]; FASTKD5 (BioGRID) [PMID 33961781]; FIRRM (BioGRID) [PMID 33961781]; FKBP10 (BioGRID) [PMID 31536960]; FKBP9 (BioGRID) [PMID 31536960]; GATB (BioGRID) [PMID 33961781]; GBF1 (BioGRID) [PMID 33961781]; GDAP1 (IntAct) [PMID 32814053]; GEMIN4 (BioGRID) [PMID 33961781]; GFPT2 (BioGRID) [PMID 33961781]; GGT7 (BioGRID) [PMID 33961781]; GK (BioGRID) [PMID 33961781]; GNL3L (BioGRID) [PMID 33961781]; GPAT4 (BioGRID) [PMID 33961781]; GRPEL1 (BioGRID) [PMID 31536960]; GTF2H4 (BioGRID) [PMID 31536960]; GUF1 (BioGRID) [PMID 33961781].
MGARP interacts with HCCS (BioGRID) [PMID 33961781]; HDHD5 (BioGRID) [PMID 33961781]; HEATR1 (BioGRID) [PMID 33961781]; HEATR6 (BioGRID) [PMID 33961781]; HIP1R (BioGRID) [PMID 33961781]; HLTF (BioGRID) [PMID 33961781]; HOXD13 (BioGRID) [PMID 33961781]; HSPA12A (BioGRID) [PMID 33961781]; HTT (IntAct) [PMID 32814053]; IMMT (BioGRID) [PMID 33961781]; INTS1 (BioGRID) [PMID 33961781]; INTS12 (BioGRID) [PMID 33961781]; INTS4 (BioGRID) [PMID 33961781]; INTS5 (BioGRID) [PMID 33961781]; INTS7 (BioGRID) [PMID 33961781]; INTS8 (BioGRID) [PMID 33961781]; IPO13 (BioGRID) [PMID 33961781]; IPO8 (BioGRID) [PMID 33961781]; IRAK1 (BioGRID) [PMID 33961781]; JAK1 (BioGRID) [PMID 33961781]; KIRREL1 (BioGRID) [PMID 33961781]; LNPEP (BioGRID) [PMID 33961781]; LPCAT2 (BioGRID) [PMID 33961781]; MADD (BioGRID) [PMID 33961781]; MAGED2 (BioGRID) [PMID 33961781].
MGARP interacts with MAN1B1 (BioGRID) [PMID 33961781]; MAN2B1 (BioGRID) [PMID 31536960]; MCM3AP (BioGRID) [PMID 33961781]; MCU (BioGRID) [PMID 33961781]; MECP2 (IntAct) [PMID 32814053]; MICU2 (BioGRID) [PMID 33961781]; MOCS3 (BioGRID) [PMID 33961781]; MON2 (BioGRID) [PMID 33961781]; MROH1 (BioGRID) [PMID 33961781]; MSMO1 (BioGRID) [PMID 33961781]; MT-ND5 (BioGRID) [PMID 33961781]; MTG2 (BioGRID) [PMID 33961781]; MTPAP (BioGRID) [PMID 33961781]; MTX2 (BioGRID) [PMID 33961781]; MTX3 (BioGRID) [PMID 33961781]; MYO19 (BioGRID) [PMID 33961781]; NCAPG2 (BioGRID) [PMID 33961781]; NDUFA3 (BioGRID) [PMID 33961781]; NDUFB3 (BioGRID) [PMID 33961781]; NFXL1 (BioGRID) [PMID 33961781]; NLRX1 (BioGRID) [PMID 33961781]; NOCT (BioGRID) [PMID 33961781]; NOM1 (BioGRID) [PMID 33961781]; NR2F2 (BioGRID) [PMID 33961781]; NUCB1 (BioGRID) [PMID 31536960].
MGARP interacts with NUCB2 (BioGRID) [PMID 31536960]; OPTN (IntAct) [PMID 32814053]; OXA1L (BioGRID) [PMID 33961781]; PEX1 (BioGRID) [PMID 33961781]; PEX3 (BioGRID) [PMID 33961781]; PEX6 (BioGRID) [PMID 33961781]; PIGG (BioGRID) [PMID 33961781]; PIK3R4 (BioGRID) [PMID 33961781]; PPP6R1 (BioGRID) [PMID 33961781]; PRKD2 (BioGRID) [PMID 33961781]; PRKDC (BioGRID) [PMID 33961781]; PRKN (IntAct) [PMID 32814053]; PSEN1 (IntAct/BioGRID) [PMID 32814053, 33961781]; PSEN2 (IntAct) [PMID 32814053]; QPRT (BioGRID) [PMID 31536960]; RAB25 (BioGRID) [PMID 33961781]; RAB3B (BioGRID) [PMID 33961781]; RAD51C (BioGRID) [PMID 33961781]; RARS2 (BioGRID) [PMID 33961781]; RCN3 (BioGRID) [PMID 31536960]; RHOT1 (BioGRID) [PMID 19528298, 33961781]; RHOT2 (BioGRID) [PMID 19528298, 33961781]; RIF1 (BioGRID) [PMID 33961781]; RNF213 (BioGRID) [PMID 33961781]; RSAD1 (BioGRID) [PMID 33961781].
MGARP interacts with RTL8C (BioGRID) [PMID 33961781]; SAMM50 (BioGRID) [PMID 33961781]; SDF4 (BioGRID) [PMID 31536960]; SFXN2 (BioGRID) [PMID 33961781]; SFXN3 (BioGRID) [PMID 33961781]; SIL1 (BioGRID) [PMID 31536960]; SKIC2 (BioGRID) [PMID 33961781]; SKIC3 (BioGRID) [PMID 33961781]; SLC16A10 (BioGRID) [PMID 33961781]; SLC1A3 (BioGRID) [PMID 33961781]; SLC25A12 (BioGRID) [PMID 33961781]; SLC25A13 (BioGRID) [PMID 33961781]; SLC25A14 (BioGRID) [PMID 33961781]; SLC25A15 (BioGRID) [PMID 33961781]; SLC25A16 (BioGRID) [PMID 33961781]; SLC25A17 (BioGRID) [PMID 33961781]; SLC25A19 (BioGRID) [PMID 33961781]; SLC25A20 (BioGRID) [PMID 33961781]; SLC25A23 (BioGRID) [PMID 33961781]; SLC25A24 (BioGRID) [PMID 33961781]; SLC25A25 (BioGRID) [PMID 33961781]; SLC25A29 (BioGRID) [PMID 33961781]; SLC25A30 (BioGRID) [PMID 33961781]; SLC25A33 (BioGRID) [PMID 33961781]; SLC25A35 (BioGRID) [PMID 33961781].
MGARP interacts with SLC25A4 (BioGRID) [PMID 33961781]; SLC25A40 (BioGRID) [PMID 33961781]; SLC25A6 (BioGRID) [PMID 33961781]; SLC35E1 (BioGRID) [PMID 33961781]; SLC35F6 (BioGRID) [PMID 33961781]; SLC38A10 (BioGRID) [PMID 33961781]; SLC39A11 (BioGRID) [PMID 33961781]; SLC7A1 (BioGRID) [PMID 33961781]; SMC1A (BioGRID) [PMID 33961781]; SMN1 (IntAct) [PMID 32814053]; SMN2 (IntAct) [PMID 32814053]; SNCA (IntAct) [PMID 32814053]; SOD1 (IntAct) [PMID 32814053]; SPG7 (BioGRID) [PMID 33961781]; STK11IP (BioGRID) [PMID 33961781]; STK33 (BioGRID) [PMID 33961781]; STX17 (BioGRID) [PMID 33961781]; SURF1 (BioGRID) [PMID 33961781]; TAMM41 (BioGRID) [PMID 33961781]; TAP1 (BioGRID) [PMID 33961781]; TARDBP (IntAct) [PMID 32814053]; TBCD (BioGRID) [PMID 33961781]; TCP11L1 (BioGRID) [PMID 33961781]; TELO2 (BioGRID) [PMID 33961781]; TFB2M (BioGRID) [PMID 33961781].
MGARP interacts with THADA (BioGRID) [PMID 33961781]; TIMMDC1 (BioGRID) [PMID 33961781]; TMCO1 (BioGRID) [PMID 33961781]; TMEM209 (BioGRID) [PMID 33961781]; TNFAIP2 (BioGRID) [PMID 33961781]; TOMM22 (BioGRID) [PMID 33961781]; TOR1A (IntAct) [PMID 32814053]; TRAK1 (BioGRID) [PMID 19528298]; TRAK2 (BioGRID) [PMID 19528298]; TRIM54 (IntAct/BioGRID) [PMID 31391242]; TSC22D2 (BioGRID) [PMID 33961781]; TTC27 (BioGRID) [PMID 33961781]; TTI1 (BioGRID) [PMID 33961781]; TUBA1A (BioGRID) [PMID 33961781]; TUBA1C (BioGRID) [PMID 33961781]; TUBA4A (BioGRID) [PMID 33961781]; TUBB (BioGRID) [PMID 33961781]; TUBB3 (BioGRID) [PMID 33961781]; TUBB4A (BioGRID) [PMID 33961781]; TUBB4B (BioGRID) [PMID 33961781]; TUBB8 (BioGRID) [PMID 33961781]; URB2 (BioGRID) [PMID 33961781]; USP1 (BioGRID) [PMID 33961781]; VPS51 (BioGRID) [PMID 33961781]; VRK2 (BioGRID) [PMID 33961781].
MGARP interacts with WASHC5 (BioGRID) [PMID 33961781]; WDFY3 (BioGRID) [PMID 33961781]; WDR11 (BioGRID) [PMID 33961781]; WDR48 (BioGRID) [PMID 33961781]; WFS1 (BioGRID) [PMID 33961781]; YIPF5 (BioGRID) [PMID 33961781]; YTHDF1 (BioGRID) [PMID 33961781]; ZER1 (BioGRID) [PMID 33961781]; ZNF281 (BioGRID) [PMID 33961781]; ZNG1A (BioGRID) [PMID 33961781]; ZRANB3 (BioGRID) [PMID 33961781]; ZYG11B (BioGRID) [PMID 33961781].